Organism: Caenorhabditis elegans
Source: Alliance of Genome Resources disease annotations
Evidence codes: IEA electronic annotation

Associated genes (1):
- nex-2 (Annexin): implicated via orthology, IEA based on ANXA11 (Hsa), AnxB11 (Dme), Anxa11 (Mmu)

Disease: amyotrophic lateral sclerosis type 23
An amyotrophic lateral sclerosis that has material basis in heterozygous mutation in the ANXA11 gene on chromosome 10q22.
Identifier: DOID:0080225
Synonyms: ALS23; amyotrophic lateral sclerosis 23
Parent terms: is a amyotrophic lateral sclerosis
